Streptomyces rapamycinicus NRRL 5491: curated Gene Ontology annotations
Source: UniProt-GOA
Evidence codes: IDA direct assay

ether hydrolase activity (molecular function, GO:0016803)
- rapK (Chorismatase): enables, IDA PMID:21383123
